Organism: Sus scrofa
Source: Gene Ontology annotations
Aspect: biological process
Evidence codes: IEA electronic annotation; IMP mutant phenotype

Genes annotated directly (2):
- K7GLM8: involved in, IEA
- CDH5 (cadherin 5): involved in, IMP PMID:24280217

Further genes annotated to more specific terms (6):
- CD59 (CD59 molecule)
- CLU (clusterin)
- FOXO1 (forkhead box O1)
- IL13 (interleukin 13)
- IL4 (interleukin 4)
- JAK3 (Janus kinase 3)

GO term: regulation of complement-dependent cytotoxicity
Any process that modulates the frequency, rate or extent of complement-dependent cytotoxicity.
Identifier: GO:1903659
Parent terms: is a regulation of cell killing
Regulates: regulates complement-dependent cytotoxicity
Child terms with annotated genes: negative regulation of complement-dependent cytotoxicity (5); positive regulation of complement-dependent cytotoxicity (1)
